prominent ears
Mus musculus, Mouse Genome Informatics, Mammalian Phenotype annotations of single-gene genotypes

protuberant outer ears

Identifier: MP:0000021
Parent terms: is a abnormal ear position

Genes whose perturbation gives this phenotype (2):
- Lmna (lamin A): Lmna<tm2Stw>/Lmna<tm2Stw> PMID:12748643
- Cisd2 (CDGSH iron sulfur domain 2): Cisd2<tm1Tfts>/Cisd2<tm1Tfts> PMID:19451219
